Organism: Rattus norvegicus
Source: Alliance of Genome Resources disease annotations
Evidence codes: IEA electronic annotation

Associated genes (1):
- Pdgfra (platelet derived growth factor receptor alpha): marker via orthology, IEA based on PDGFRA (Hsa)

Disease: craniopharyngioma
A benign pituitary-region neoplasm that originates from Rathke's pouch. The two major histologic and clinical subtypes are adamantinous (or classical) craniopharyngioma and papillary craniopharyngioma. The adamantinous form presents in children and adolescents as an expanding cystic lesion in the pituitary region. The cystic cavity is filled with a black viscous substance and histologically the tumor is composed of adamantinomatous epithelium and areas of calcification and necrosis. Papillary craniopharyngiomas occur in adults, and histologically feature a squamous epithelium with papillations. (From Joynt, Clinical Neurology, 1998, Ch14, p50)
Identifier: DOID:3840
Synonyms: adult craniopharyngioma; adult craniopharyngiomas; Child Craniopharyngioma; Child Craniopharyngiomas; Craniopharyngiomas; neoplasm of Rathke's pouch
Parent terms: is a central nervous system benign neoplasm; is a neuroectodermal tumor
